Organism: Rattus norvegicus
Source: miEAA, GO Annotations indirect mature

microRNAs (1):
rno-miR-199a-5p

microRNA set: transferrin receptor binding (GO:1990459)
